Phenotype: head capsule
Species: Drosophila melanogaster
Database: FlyBase phenotype annotations (phenotypic class, or the anatomical structure affected)

Genes whose perturbation gives this phenotype (1):
- hry (hairy): hry<41> PMID:17246301; hry<1> PMID:17246301
